Gene list: PMC3197637-pone.0026348.s009.xls-TableS5 KD ROSS2 sigTab telamlK-Gene Symbol AR
Species: Homo sapiens
Database: Enrichr library Rummagene transcription factors
Study: PMC3197637
Set type: gene sets mined from supplementary tables of open-access papers
Resource: https://rummagene.com/

Genes (134):
- SCARB1 (scavenger receptor class B member 1)
- LPXN (leupaxin)
- CDKN2D (cyclin dependent kinase inhibitor 2D)
- HTATSF1 (HIV-1 Tat specific factor 1)
- BMP2 (bone morphogenetic protein 2)
- MT1X (metallothionein 1X)
- MME (membrane metalloendopeptidase)
- NCOR2 (nuclear receptor corepressor 2)
- FAM53B (family with sequence similarity 53 member B)
- PCCA (propionyl-CoA carboxylase subunit alpha)
- ITGA4 (integrin subunit alpha 4)
- CORO1A (coronin 1A)
- ITM2C (integral membrane protein 2C)
- GNAQ (G protein subunit alpha q)
- CAST (calpastatin)
- MAP7D3 (MAP7 domain containing 3)
- KIAA0232 (KIAA0232)
- MAPKBP1 (mitogen-activated protein kinase binding protein 1)
- RUBCNL (rubicon like autophagy enhancer)
- ITGB2 (integrin subunit beta 2)
- TENM4 (teneurin transmembrane protein 4)
- IQSEC1 (IQ motif and Sec7 domain ArfGEF 1)
- FYB1 (FYN binding protein 1)
- SIDT2 (SID1 transmembrane family member 2)
- ASAP2 (ArfGAP with SH3 domain, ankyrin repeat and PH domain 2)
- ACKR3 (atypical chemokine receptor 3)
- SLC35E3 (solute carrier family 35 member E3)
- KBTBD11 (kelch repeat and BTB domain containing 11)
- CD72 (CD72 molecule)
- RASGRP2 (RAS guanyl releasing protein 2)
- PUDP (pseudouridine 5'-phosphatase)
- ASCC1 (activating signal cointegrator 1 complex subunit 1)
- BEND5 (BEN domain containing 5)
- CASD1 (CAS1 domain sialic acid O acetyltransferase 1)
- RAC2 (Rac family small GTPase 2)
- GIMAP4 (GTPase, IMAP family member 4)
- KLF6 (KLF transcription factor 6)
- LYN (LYN proto-oncogene, Src family tyrosine kinase)
- POU4F1 (POU class 4 homeobox 1)
- PDE4B (phosphodiesterase 4B)
- DSG2 (desmoglein 2)
- VPS37C (VPS37C subunit of ESCRT-I)
- MDM2 (MDM2 proto-oncogene)
- RETREG1 (reticulophagy regulator 1)
- JUND (JunD proto-oncogene, AP-1 transcription factor subunit)
- TFEB (transcription factor EB)
- RGL1 (ral guanine nucleotide dissociation stimulator like 1)
- PTPRE (protein tyrosine phosphatase receptor type E)
- ATRX (ATRX chromatin remodeler)
- PDXK (pyridoxal kinase)
- SCARB2 (scavenger receptor class B member 2)
- ETFB (electron transfer flavoprotein subunit beta)
- APBB1IP (amyloid beta precursor protein binding family B member 1 interacting protein)
- GAB1 (GRB2 associated binding protein 1)
- NDFIP1 (Nedd4 family interacting protein 1)
- PLP2 (proteolipid protein 2)
- GCH1 (GTP cyclohydrolase 1)
- HACD1 (3-hydroxyacyl-CoA dehydratase 1)
- CTSS (cathepsin S)
- GTF2A2 (general transcription factor IIA subunit 2)
- INPP5D (inositol polyphosphate-5-phosphatase D)
- EIF4A2 (eukaryotic translation initiation factor 4A2)
- PSD4 (pleckstrin and Sec7 domain containing 4)
- B4GALT6 (beta-1,4-galactosyltransferase 6)
- LGALS1 (galectin 1)
- S100A4 (S100 calcium binding protein A4)
- CCDC69 (coiled-coil domain containing 69)
- SEMA6A (semaphorin 6A)
- GAL3ST4 (galactose-3-O-sulfotransferase 4)
- ACVR1B (activin A receptor type 1B)
- AKAP12 (A-kinase anchoring protein 12)
- FCHO1 (FCH and mu domain containing endocytic adaptor 1)
- AMPD3 (adenosine monophosphate deaminase 3)
- PIK3C3 (phosphatidylinositol 3-kinase catalytic subunit type 3)
- FCMR (Fc mu receptor)
- PPM1F (protein phosphatase, Mg2+/Mn2+ dependent 1F)
- FKBP5 (FKBP prolyl isomerase 5)
- SIDT1 (SID1 transmembrane family member 1)
- IFI30 (IFI30 lysosomal thiol reductase)
- KHDRBS3 (KH RNA binding domain containing, signal transduction associated 3)
- CDKN1A (cyclin dependent kinase inhibitor 1A)
- KAT2B (lysine acetyltransferase 2B)
- GNG11 (G protein subunit gamma 11)
- BTBD3 (BTB domain containing 3)
- PKIG (cAMP-dependent protein kinase inhibitor gamma)
- RAB1A (RAB1A, member RAS oncogene family)
- CALHM2 (calcium homeostasis modulator family member 2)
- CHST12 (carbohydrate sulfotransferase 12)
- ARHGEF4 (Rho guanine nucleotide exchange factor 4)
- ANXA2P2 (annexin A2 pseudogene 2)
- ACSL1 (acyl-CoA synthetase long chain family member 1)
- GRAMD1B (GRAM domain containing 1B)
- DYNLT1 (dynein light chain Tctex-type 1)
- EMP3 (epithelial membrane protein 3 (MAM blood group))
- DDIT4 (DNA damage inducible transcript 4)
- ADCY7 (adenylate cyclase 7)
- MT2A (metallothionein 2A)
- LAT2 (linker for activation of T cells family member 2)
- GNPTAB (N-acetylglucosamine-1-phosphate transferase subunits alpha and beta)
- ANXA2 (annexin A2)
- TNFRSF21 (TNF receptor superfamily member 21)
- AEN (apoptosis enhancing nuclease)
- BLK (BLK proto-oncogene, Src family tyrosine kinase)
- ABHD4 (abhydrolase domain containing 4, N-acyl phospholipase B)
- TBC1D9 (TBC1 domain family member 9)
- DCHS1 (dachsous cadherin-related 1)
- APOLD1 (apolipoprotein L domain containing 1)
- ADGRA3 (adhesion G protein-coupled receptor A3)
- MICAL1 (microtubule associated monooxygenase, calponin and LIM domain containing 1)
- RMND5B (required for meiotic nuclear division 5 homolog B)
- SNAP23 (synaptosome associated protein 23)
- CD164 (CD164 molecule)
- GRN (granulin precursor)
- DRAM1 (DNA damage regulated autophagy modulator 1)
- CNOT2 (CCR4-NOT transcription complex subunit 2)
- PTPRK (protein tyrosine phosphatase receptor type K)
- S100A13 (S100 calcium binding protein A13)
- E2F5 (E2F transcription factor 5)
- ST3GAL6 (ST3 beta-galactoside alpha-2,3-sialyltransferase 6)
- MED14 (mediator complex subunit 14)
- SPIB (Spi-B transcription factor)
- PLXNB2 (plexin B2)
- TLE3 (TLE family member 3, transcriptional corepressor)
- SOX11 (SRY-box transcription factor 11)
- ZMAT3 (zinc finger matrin-type 3)
- IER5 (immediate early response 5)
- PPP3CC (protein phosphatase 3 catalytic subunit gamma)
- CD48 (CD48 molecule)
- PCDH9 (protocadherin 9)
- TRAF5 (TNF receptor associated factor 5)
- TRIB1 (tribbles pseudokinase 1)
- METTL9 (methyltransferase 9, His-X-His N1(pi)-histidine)
- RPS6KA1 (ribosomal protein S6 kinase A1)
- MPC1 (mitochondrial pyruvate carrier 1)
